GO term: RNA polymerase II transcription initiation surveillance
Species: Arabidopsis thaliana
Database: Gene Ontology annotations
Description: A process that promotes premature RNA polymerase II transcription termination of transcripts that are unfavorably configured for transcriptional elongation by releasing RNA polymerase II from bound DNA or promoting RNA polymerase II degradation.
Identifier: GO:0160240
Parent terms: is a nuclear RNA surveillance; part of transcription initiation at RNA polymerase II promoter
Aspect: biological process
Evidence codes: IBA biological aspect of ancestor

Genes annotated directly (2):
- SIEL (ARM repeat superfamily protein): involved in, IBA
- EMB1895 (ARM repeat superfamily protein): involved in, IBA
